# TG(18:1(11Z)/20:3n6/20:5(5Z,8Z,11Z,14Z,17Z))

Organism: Homo sapiens
Source: Harmonizome dataset HMDB Metabolites of Enzymes
Set type: metabolite
Association: protein-metabolite associations by manual literature curation
Measurement: association by literature curation

Genes (34):
APOA1 APOA4 APOA5 APOB APOC3 APOE CD36 CEL CES1 CETP CPT1A CPT1B CPT2 DGAT1 DGAT2 LIPA LIPC LIPE LIPF LIPG LPL MGLL MOGAT1 MOGAT2 MOGAT3
MTTP P4HB PLB1 PNLIP PNLIPRP1 PNLIPRP2 PNPLA3 PNPLA4 SLC27A1

Link: http://www.hmdb.ca/metabolites/HMDB49467
